GO term: membraneless organelle assembly
Species: Drosophila melanogaster
Database: Gene Ontology annotations
Description: The aggregation, arrangement and bonding together of a set of components to form a non-membrane-bounded organelle.
Identifier: GO:0140694
Synonyms: non-membrane-bounded organelle assembly; non-membrane-bounded organelle formation; non-membrane-enclosed organelle assembly; non-membrane-enclosed organelle formation
Parent terms: is a organelle assembly
Child terms with annotated genes: myofibril assembly (48); P-body assembly (12); cytoplasmic stress granule assembly (10); ribosome assembly (47); spindle assembly (75); kinetochore assembly (13); centriole assembly (28); lipid droplet formation (8); histone locus body assembly (3); P granule assembly (2); cytoplasmic U snRNP body assembly (2)
Aspect: biological process
Evidence codes: IDA direct assay; IEA electronic annotation

Genes annotated directly (4):
- coil (coilin): involved in, IDA PMID:19158395
- Dhc64C (Dynein heavy chain 64C): involved in, IEA
- Fmr1 (Fragile X messenger ribonucleoprotein 1): involved in, IDA PMID:35165263
- Wnk (Wnk kinase): involved in, IDA PMID:36318922; IEA

Further genes annotated to more specific terms (238):
Act88F, Actn, Aladin, ana1, ana2, ana3, asl, Atx2, aub, aurB, aust, ball, beg, bond, borr, bru1, Bsg, bt, C3G, cal1, Cam, CanB2, CCT6, Cds, Cenp-C,
Cep135, Cep97, CG10137, CG10628, CG10914, CG10993, CG11583, CG12325, CG13126, CG13137, CG13185, CG13390, CG13526, CG14100, CG14683, CG15306, CG15390, CG15916, CG17141, CG17493, CG17768, CG1785, CG18190, CG2955, CG31802,
CG32371, CG32706, CG32708, CG33158, CG3437, CG3862, CG3894, CG40813, CG41562, CG42399, CG4553, CG5116, CG6999, CG7006, CG7488, CG9107, CG9166, chb, cher, Chrac-14, cid, Cks30A, Cnb, cnn, Cp110,
csul, DAAM, Dbp21E2, DCTN1-p150, Det, Dg, dgt2, dgt3, dgt4, dgt5, dgt6, dia, Eb1, Edc3, eIF6, emb, feo, Fitm, FLASH, fliI, fln, flr, gammaTub37C, Ge-1, Grip128,
Grip163, Grip71, Grip75, Grip84, Grip91, grp, Hat1, heca, HipHop, His2Av, His3.3A, His3.3B, how, hts, if, Incenp, Klp10A, Klp61F, Klp67A, kon, l(2)10685, l(2)efl, larp, Lasp, Ldaf1,
Lis-1, Lsd-2, LSm1, LSm3, mam, mars, mask, me31B, mEFTu1, mgr, Mgtor, Mhc, Mical, mir-210, Mlc2, Mlp84B, MnM, mop, Mrm2, msd1, msd5, mst, Mst27D, mTerf3, mts,
mtTFB1, mud, mxc, Myb, mys, Mzt1, Nasp, ncd, ND-ACP, nod, Non3, Not1, Nsun2, Obsc, Patr-1, pav, pbl, polo, pont, Pp1-87B, Pp2A-29B, Prm, RacGAP84C, Rbfox1, Rcd1,
Rcd2, Rcd4, Rcd5, Rdh1, rhea, rictor, rin, robo3, rod, rols, RpL5, RpLP0-like, RpS14a, RpS14b, RpS28-like, RpS28a, RpS28b, rt, SAK, Sas-4, Sas-6, sau, Sbds, Scgdelta, Sec16,
Seipin, Sin1, Skel, sls, Smn, sofe, Spc105R, spdi, SREBP, SRPK, sta, stau, stg, sub, Synd, t-Grip128, t-Grip84, t-Grip91, tmod, tn, tral, tud, tum, tw, tws,
up, Vhl, wac, wdb, Wee1, wisp, wrd, wupA, Zasp52, Zasp66, Zasp67, zip, zormin
